Infantile Hypotonia with Psychomotor Retardation and Characteristic Facies 2
Rattus norvegicus, Rat Genome Database disease ontology annotations

A severe autosomal recessive neurodevelopmental disorder with onset at birth or in early infancy.

Identifier: DOID:9000999
Synonyms: HYPOTONIA-SPEECH IMPAIRMENT-SEVERE COGNITIVE DELAY SYNDROME; IHPRF2; UNC80-related condition; UNC80-related disorder
Parent terms: is a Infantile Hypotonia with Psychomotor Retardation and Characteristic Facies
Evidence codes: ISO sequence orthology

Genes annotated directly (1):
- Unc80 (unc-80 subunit of NALCN channel complex): ISO from OMIM; ISO from ClinVar PMID:16199547; ISO PMID:26545877
